# FAM129A

Organism: Homo sapiens
Source: miEAA, miRTarBase mature

microRNAs (44):
- hsa-miR-106a-5p
- hsa-miR-106b-5p
- hsa-miR-1228-3p
- hsa-miR-124-3p
- hsa-miR-130b-3p
- hsa-miR-17-5p
- hsa-miR-20a-5p
- hsa-miR-20b-5p
- hsa-miR-212-5p
- hsa-miR-2467-3p
- hsa-miR-25-3p
- hsa-miR-32-5p
- hsa-miR-3609
- hsa-miR-363-3p
- hsa-miR-367-3p
- hsa-miR-3678-3p
- hsa-miR-4474-5p
- hsa-miR-4699-5p
- hsa-miR-4793-3p
- hsa-miR-4796-3p
- hsa-miR-484
- hsa-miR-508-5p
- hsa-miR-515-5p
- hsa-miR-519a-3p
- hsa-miR-519b-3p
- hsa-miR-519c-3p
- hsa-miR-519d-3p
- hsa-miR-519d-5p
- hsa-miR-519e-5p
- hsa-miR-526b-3p
- hsa-miR-548ah-5p
- hsa-miR-548az-5p
- hsa-miR-548t-5p
- hsa-miR-5695
- hsa-miR-6512-3p
- hsa-miR-6720-5p
- hsa-miR-6849-3p
- hsa-miR-766-3p
- hsa-miR-7849-3p
- hsa-miR-8063
- hsa-miR-888-5p
- hsa-miR-92a-3p
- hsa-miR-92b-3p
- hsa-miR-93-5p
